Transcription factor: MYOD1 (myogenic differentiation 1)
Species: Homo sapiens
Database: ChEA3 tissue library, muscle
Content: genes co-expressed with the factor in samples of this tissue

Co-expressed genes (300):
FGFR4 SOX8 SIX2 CDH15 RP1-302G2.5 LSP1 SEMA6B DBH HHIPL2 CDK4 CD82 RAPSN SARDH BPIFB4 RP11-320N7.1 SSTR5 SKP2 HOXC13 CELA2B UHRF1 GAS1 CLDN5 PPP1R14B PTGER2 BPIFB3
ALOX15B RUNX2 DAAM2 ATOH8 PITX3 NTN5 RP11-564D11.3 PRDM12 IGLJ2 MAGEB1 OR7C1 CUZD1 KCNC1 MUSK CHRNA1 BCAR3 DRGX DLL1 TRBV20-1 LA16C-349E11.1 NRXN2 HOXC11 WDR5 FERMT3 NPTX2
EXOC3L1 LDLRAD3 CYP27B1 DUSP4 ZNF861P TRAJ49 TMT1B DEPDC7 CCDC154 P2RX6 MYCL MTSS2 AGPAT5 MROH3P LRRC10B ALPL ERFE DOK7 DMRTA2 SOHLH1 HOXC12 PGF TMEFF2 CCND3 ELOVL3
RP11-342M3.2 PADI3 GPR153 MIOS ZIC1 PTPRU GPR62 CH507-42P11.8 ITGA10 TMEM108 PPM1F VENTXP5 MAGEC1 IL21R KIF13B RP4-668E10.2 RTL10 FAM178B AK5 SAMD5 ASS1 CAVIN2 CDK5R1 SLC31A2 HTRA1
MAP3K5 VAMP5 TSC22D3 GGT5 CENPF CPPED1 RTKN SBK2 ZNF668 CAPN11 SIX1 EBF3 MSI2 HAS1 MAT2A TGFBRAP1 BLK NOG RP11-692C24.3 FBXO10 KRT8P14 EFHD2 RP11-655G22.2 DMBT1 TLX3
HTR3E MXD3 C6orf15 SLF2 PLEKHA6 ZNF849P CXXC5 CDKN2C BCKDK KRT80 AC009237.17 AC009238.7 DCX PLIN3 MICAL1 DNAJB4 OXER1 MARCHF9 KNL1 OLFML2B SPACA3 CATSPER1 VAX2 LMNB2 BGLAP
SYT8 INCENP CDON ALDH3B1 APOC1 PON2 PURB CHRNB1 DOK3 FKBP5 CPSF4 ALDH1A1 PSRC1 FMN1 SGCA OLFML3 GSR UCN3 IER5 LSM14B NNMT FAM24B PCDHB8 DDX27 UTS2R
PDLIM4 SLX9 JSRP1 SKA3 OGFOD3 KIF18B STRADB KIF15 MYOG AGAP2 DUSP10 CMTM2 CTDSP2 CORO7 SLC4A11 MKI67 CDH4 WSCD1 MPP4 RP11-810P12.1 PCBP4 ZNF367 ARHGAP11A ST3GAL5 CDK15
ATP2B1 ASH2LP1 NPIPB1P ADARB1 ZHX3 MYF5 KCNH1 PBXIP1 ASB5 GNAT1 ZIM2 NCAPD2 OS9 RP11-424C20.2 MYBL1 CHIT1 ANKRD10 FMNL1 JAM3 ADM5 METTL1 TLX2 MYH13 CXorf65 PHC2
H2AZ2 IGFBPL1 PROSER2 ARHGEF2 THOP1 SAPCD2 RDH5 CIT HOXC6 HJURP TRAJ35 RRM2 SHMT2 PEG3 B4GALNT1 GUCY2D CAV3 STEAP3 BCL2L1 NELFCD TSFM PCDHB18P HOXB7 LZTS1 PAX7
ARHGAP4 HEYL PPP2R5D CENPA SIK1 SGO2 NAT10 COL25A1 PCDHB12 SGTA PKM TWNK CAV1 TMEM169 CCNB2 HOXC4 RP11-183G22.1 LMO3 CHRND ETV4 SERPINA3 GLI1 GAS2L3 LYPD6B TTC9
POLD2 PYDC1 CDC42EP3 KCNJ6 NUP62 PRKX IRX3 C1orf94 CH17-140K24.5 CTD-2116N17.1 SMIM3 COMMD5 C21orf58 BIRC5 OXSR1 CCNA2 RP11-715L17.1 RP11-70K10.2 SNTB1 DDX54 CTD-2195M15.1 IP6K3 LMNB1 PDAP1 TMEM86A
